programmed cell death
Danio rerio, ZFIN single-gene phenotypes, by affected structure or process

A process which begins when a cell receives an internal or external signal and activates a series of biochemical events (signaling pathway). The process ends with the death of the cell.

Identifier: GO:0012501
Parent terms: is a cell death
Child terms with annotated genes: apoptotic process (197); programmed cell death involved in cell development (3)
Aspect: biological process

Genes whose perturbation gives this phenotype (7):
- grinab (glutamate ionotropic receptor NMDA type subunit associated protein 1b): (increased occurrence) WT + MO1-grinab ZDB-PUB-120117-10
- mmd (monocyte to macrophage differentiation-associated): (increased occurrence) twu34Tg + MO1-mmd ZDB-PUB-120724-8
- npc1 (Niemann-Pick disease, type C1): (increased occurrence) WT + MO1-npc1 ZDB-PUB-121005-16
- plrg1 (pleiotropic regulator 1): (increased occurrence) AB + MO1-plrg1 ZDB-PUB-120907-18
- sae1 (SUMO1 activating enzyme subunit 1): (increased occurrence) sae1<hkz5/hkz5>; la2Tg ZDB-PUB-121121-32
- snx7 (sorting nexin 7): (increased occurrence) TL + MO1-snx7 ZDB-PUB-120111-8
- yju2 (YJU2 splicing factor homolog): (increased occurrence) yju2<zd1000/zd1000> (AB) ZDB-PUB-120907-18

Further genes annotated to more specific terms (196):
acd, ache, adarb1a, adtrp1, akt2, ambra1a, ambra1b, anh, aoi, apex1, apln, arl6ip1, asah1b, aspm, atp6ap1b, atp6v0d1, aurka, auts2a, badb, banp, bcl2l1, bco2l, bdnf, bicdl1, birc5a,
birc5b, cdh2, cdh4, cdipt, cdk5rap3, cdkn1a, cdt1, cebpa, cenpw, cep164, cep55l, cerkl, chaf1b, chm, clint1a, cln3, clu, coil, col15a1b, cops6, coq6, cox5aa, cox5ab, csrnp1b, ctbp2a,
ctns, ddc, ddx18, dhfr, dhx8, disc1, dnmt1, draxina, dre-mir-26b, eftud2, eif3i, emx3, enosf1, epas1b, epcam, esco2, esr2a, etfdh, etv5a, ezh2, fabp3, fbxo5, fgf8a, fis1, foxe1,
foxl1, foxo3a, fzd8a, gak, gbx2, gdf6a, glrx2, gmnn, gnl2, gnl3, gper1, gria2a, gtpbp3, guw, hax1, hipk2, hmgb1a, htt, ift80, igf2a, igf2b, kera, kita, kitlga, klf9,
lama2, leo1, lgi1a, lrrk2, marchf8, mcm5, mdm2, mecp2, mettl3, mib1, mir125b-1, mir25, mlh1, mob1a, mpi, msrb3, myo5b, ncor1, ncor2, nipblb, nolc1, nr3c1, nsfa, ntn1a, ntn4,
nup107, ocrl, optn, pax2a, pax5, pdcd2, pes1, phf21ab, phf8, pi4kaa, pigu, pin1, pink1, plk1, plk4, polr1a, polr1b, pou5f3, ppm1kb, prdx3, prl, prmt6, prmt8b, ptpn11a, ptpn6,
racgap1, rela, rhs, rnu12, rp2, rpl11, rps14, rps19, rps29, rps7, sad, scrt2, sec13, sema4d, sf3b1, sfpq, shank3a, sil1, sirt1, slc16a2, smarcal1, snapc4, sox32, spop, ssw,
surf1, syf2, syngap1b, tbx5a, tert, tgfb3, tiprl, tnfrsf1b, top2a, toporsa, tp53, trappc11, trappc6b, trim69, tuba1a, vps11, wdr43, wnt8a, wtap, yap1, yug
